Organism: Homo sapiens
Source: RegNetwork

Targets (237):
OPCML, MECOM, FTCDNL1, SLC25A29, LINC00693, TMEM179, MIR5704, SLC4A4, FGF20, LRRC8A, LINC00641, NREP, BCL11A, RAPGEF5, SMIM18, DOCK11, ENO3, NEUROG3, PTK2, CADM1, EMCN, TENM4, IL1RAPL1, BCAR1, NUP93,
ANGPT1, SCAMP1, SOX9, MIR3668, PAK3, ZEB2, MIR218-1, IKZF2, PELO, CCNJ, ZEB1, MXI1, FZD10-AS1, ZNF711, WIPF1, SERPING1, CHN1, SEPHS1, HAGLR, PDE4D, CCDC92, ZNF608, PRICKLE1, SMAD2, LINC01305,
CDC14B, SEMA6A, SPEF1, FHL2, KIRREL3-AS2, VEGFC, LINC00879, ITGA1, RORA, CNTLN, SCN4B, NRL, CTTNBP2NL, TBX15, TMCC1-DT, GTPBP2, CTR9, ALAD, MAP3K3, BRD2, SGIP1, ELOVL6, ETV5, PI4K2A, AR,
NUB1, HOXD11, CFL2, MYH10, NDST4, ASCL3, C5orf58, TBX6, DGLUCY, ZFYVE1, AOX2P, DLL1, EFL1, LOC100506422, MRC2, HOXB2, MEX3A, NOVA1, IQCJ, NEK6, GATA2, PBLD, CDKN1B, CLDN18, XKRX,
YTHDF1, EML1, HAND2, CER1, CTNND1, EN2, MTX2, FOXG1, HOTAIRM1, KLF7, ITGB1BP2, BTF3L4, HLX, AQP5, PIGV, PRKAR2B, SLC13A1, NFKBIB, ESRRG, SYNPO, CALD1, PCDHA10, PROM1, SMAD3, DNAJA1P5,
TRPC4, G2E3, ADAM28, TMEM196, NDP, PHACTR2, BOD1, CIAO1, TNFRSF19, ARID2, SCOC, NHERF2, ITPKB, TGFB3, FOXO4, GCNA, HOXA2, ZNF536, LAMB1, PDE8A, GRIK3, AMER2, USP6NL, WDR5, C1QTNF1,
IRX3, PPM1D, MTUS1, PAQR8, LPAR4, ZNF208, RASSF8-AS1, ZNF710, CDH2, FCAMR, KANSL1, CEMIP2, SNX33, SOX6, FN1, HELT, ETV2, ZNF436, CPNE1, SERTAD4-AS1, NIPBL, MSI2, CDK6, KDM2A, PRKACB,
MGA, TPM3, SNORA28, LOC100506023, NAB1, BIN3-IT1, LRCH1, SYCP1, YPEL1, HSPG2, TCEAL9, SCOC-AS1, MAP1LC3B2, TCF4, DUSP6, MIR718, FBXO9, MIR567, SLC4A7, RTL9, CDNF, ARRB2, IQCJ-SCHIP1, ABCA6, RLIM,
ZNF646, TH, IRAK1, KERA, SLC36A3, PBX1, PAPSS2, LMO4, NAA38, GREM2, C21orf91, CMIP, EPHB6, TNFAIP2, MIR3908, MED8, KIF1A, MIR548A2, ESR1, HSF5, EPHA7, LRRTM2, DRG1, CAHM, CYB5D1,
NFIA, MIR4657, CCDC28A, MIR4524A, MYO18A, MIR4740, TRAF3IP2, STMN2, MIR3666, HECTD2, BHLHE40-AS1, HSD11B1

Regulator: SRY (sex determining region Y)
